# UGT8

Organism: Homo sapiens
Source: miEAA, NPInter mature

microRNAs (134):
hsa-miR-105-3p, hsa-miR-10a-3p, hsa-miR-1183, hsa-miR-1197, hsa-miR-1236-3p, hsa-miR-126-3p, hsa-miR-128-3p, hsa-miR-1297, hsa-miR-1305, hsa-miR-1323, hsa-miR-140-3p, hsa-miR-141-3p, hsa-miR-142-3p, hsa-miR-145-3p, hsa-miR-151a-3p, hsa-miR-154-3p, hsa-miR-16-1-3p, hsa-miR-181a-2-3p, hsa-miR-183-3p, hsa-miR-194-5p, hsa-miR-19b-1-5p, hsa-miR-200a-3p, hsa-miR-200b-3p, hsa-miR-200c-3p, hsa-miR-20a-3p,
hsa-miR-2113, hsa-miR-214-3p, hsa-miR-216a-3p, hsa-miR-217-5p, hsa-miR-218-1-3p, hsa-miR-219a-2-3p, hsa-miR-222-3p, hsa-miR-224-3p, hsa-miR-24-2-5p, hsa-miR-26a-2-3p, hsa-miR-26b-3p, hsa-miR-27a-3p, hsa-miR-27b-3p, hsa-miR-299-3p, hsa-miR-29a-3p, hsa-miR-29b-2-5p, hsa-miR-29c-3p, hsa-miR-302b-3p, hsa-miR-3065-3p, hsa-miR-3074-3p, hsa-miR-3119, hsa-miR-3140-3p, hsa-miR-3146, hsa-miR-3152-3p, hsa-miR-3156-5p,
hsa-miR-3157-5p, hsa-miR-3163, hsa-miR-3192-5p, hsa-miR-32-3p, hsa-miR-325, hsa-miR-33a-3p, hsa-miR-33b-3p, hsa-miR-365a-3p, hsa-miR-3681-3p, hsa-miR-369-3p, hsa-miR-373-3p, hsa-miR-377-3p, hsa-miR-378a-3p, hsa-miR-379-3p, hsa-miR-411-3p, hsa-miR-412-3p, hsa-miR-425-3p, hsa-miR-4253, hsa-miR-4255, hsa-miR-4256, hsa-miR-4269, hsa-miR-4271, hsa-miR-4282, hsa-miR-429, hsa-miR-4292,
hsa-miR-4301, hsa-miR-4304, hsa-miR-4307, hsa-miR-4328, hsa-miR-4465, hsa-miR-452-3p, hsa-miR-485-3p, hsa-miR-486-3p, hsa-miR-487a-3p, hsa-miR-490-3p, hsa-miR-493-3p, hsa-miR-494-3p, hsa-miR-496, hsa-miR-497-3p, hsa-miR-499a-3p, hsa-miR-501-3p, hsa-miR-512-3p, hsa-miR-514a-3p, hsa-miR-514b-3p, hsa-miR-515-3p, hsa-miR-518c-3p, hsa-miR-519e-3p, hsa-miR-526b-3p, hsa-miR-532-3p, hsa-miR-544a,
hsa-miR-545-3p, hsa-miR-548a-3p, hsa-miR-548b-3p, hsa-miR-548c-3p, hsa-miR-548e-3p, hsa-miR-548f-3p, hsa-miR-548o-3p, hsa-miR-548x-3p, hsa-miR-562, hsa-miR-574-3p, hsa-miR-575, hsa-miR-583, hsa-miR-593-3p, hsa-miR-601, hsa-miR-607, hsa-miR-613, hsa-miR-616-3p, hsa-miR-619-3p, hsa-miR-624-3p, hsa-miR-625-3p, hsa-miR-631, hsa-miR-633, hsa-miR-634, hsa-miR-636, hsa-miR-657,
hsa-miR-661, hsa-miR-668-3p, hsa-miR-7-1-3p, hsa-miR-7-2-3p, hsa-miR-711, hsa-miR-761, hsa-miR-9-3p, hsa-miR-936, hsa-miR-942-5p
